# TTT Hsp90 cochaperone complex

Organism: Schizosaccharomyces pombe
Source: Gene Ontology annotations
Aspect: cellular component
Evidence codes: IBA biological aspect of ancestor; IDA direct assay; IEA electronic annotation

A Hsp90 cochaperone complex acting as an adapter between Hps90 and its substrates, members of the PIKK kinase family.

Genes annotated directly (4):
- tel2 (TTT co-chaperone complex LRR repeat subunit Tel2): part of, IDA PMID:27935167; IDA PMID:34686329
- asa1 (ASTRA-associated protein 1 Asa1): part of, IDA PMID:34686329
- tti2 (protein Tti2): part of, IDA PMID:27935167; IDA PMID:34686329; IEA; IBA
- tti1 (TTT co-chaperone complex, armadillo-type fold subunit Tti1): part of, IDA PMID:27935167; IDA PMID:34686329

Identifier: GO:0110078
Synonyms: Tel2-Tti1-Tti2; TELO2-TTI1-TTI2; Triple T complex; TTT complex
Parent terms: is a protein-containing complex
